Wnt receptor catabolic process
Rattus norvegicus, Gene Ontology annotations

The chemical reactions and pathways resulting in the breakdown of a Wnt receptor. Internalized Wnt receptors can be recycled to the plasma membrane or sorted to lysosomes for protein degradation.

Identifier: GO:0038018
Synonyms: negative regulation of Wnt receptor signaling pathway by Wnt receptor degradation; Wnt receptor breakdown; Wnt receptor catabolism
Parent terms: is a receptor catabolic process; part of negative regulation of Wnt signaling pathway
Aspect: biological process
Evidence codes: IBA biological aspect of ancestor; IEA electronic annotation; ISO sequence orthology

Genes annotated directly (2):
- Rnf43 (ring finger protein 43): involved in, IBA; IEA; ISO
- Znrf3 (zinc and ring finger 3): involved in, IBA; IEA; ISO
